Phenotype: Short hallux
Species: Homo sapiens
Database: Human Phenotype Ontology gene annotations
Description: Underdevelopment (hypoplasia) of the big toe.
Identifier: HP:0010109
Synonyms: Hypoplastic big toes; Hypoplastic hallux; Short big toe; Short halluces; Small hallux
Parent terms: is a Short toe; is a Aplasia/Hypoplasia of the hallux
Child terms with annotated genes: Short phalanx of hallux (5)

Genes with this phenotype in their diseases (35):
- KAT6A (lysine acetyltransferase 6A): autosomal dominant intellectual disability-craniofacial anomalies-cardiac defects syndrome (OMIM:616268, 2/5)
- KCNJ8 (potassium inwardly rectifying channel subfamily J member 8): Cantú syndrome (ORPHA:1517, frequent)
- NELFA (negative elongation factor complex member A): Wolf-Hirschhorn syndrome (ORPHA:280, frequent)
- FGFR1 (fibroblast growth factor receptor 1): Pfeiffer syndrome type 1 (ORPHA:93258, very frequent)
- HOXA13 (homeobox A13): hand-foot-genital syndrome (OMIM:140000, 16/16); Hand-foot-genital syndrome (ORPHA:2438, very frequent)
- CHST11 (carbohydrate sulfotransferase 11): osteochondrodysplasia, brachydactyly, and overlapping malformed digits (OMIM:618167, 3/10)
- MGP (matrix Gla protein): Keutel syndrome (OMIM:245150)
- SALL4 (spalt like transcription factor 4): Acro-renal-ocular syndrome (ORPHA:959, frequent)
- EIF4A3 (eukaryotic translation initiation factor 4A3): Richieri Costa-Pereira syndrome (ORPHA:3102, very frequent); Richieri Costa-Pereira syndrome (OMIM:268305, 28/28)
- FGFR2 (fibroblast growth factor receptor 2): Pfeiffer syndrome type 3 (ORPHA:93260, very frequent); Pfeiffer syndrome type 1 (ORPHA:93258, very frequent); Pfeiffer syndrome type 2 (ORPHA:93259, very frequent)
- SF3B4 (splicing factor 3b subunit 4): Nager acrofacial dysostosis (OMIM:154400, 1/1)
- GJA1 (gap junction protein alpha 1): Oculodentodigital dysplasia (ORPHA:2710, occasional)
- BMP2 (bone morphogenetic protein 2): brachydactyly type A2 (OMIM:112600)
- FGFRL1 (fibroblast growth factor receptor like 1): Wolf-Hirschhorn syndrome (OMIM:194190, occasional)
- SLC13A1 (solute carrier family 13 member 1): hyposulfatemia with skeletal dysplasia (OMIM:621654, 1/1)
- TOP2B (DNA topoisomerase II beta): B-cell immunodeficiency, distal limb anomalies, and urogenital malformations (OMIM:609296, 1/1)
- TPR (translocated promoter region, nuclear basket protein): intellectual developmental disorder, autosomal recessive 79 (OMIM:620393, 1/2)
- PUF60 (poly(U) binding splicing factor 60): 8q24.3 microdeletion syndrome (ORPHA:508488, occasional)
- IHH (Indian hedgehog signaling molecule): Brachydactyly type A1 (ORPHA:93388, very frequent)
- FLNA (filamin A): otopalatodigital syndrome type 1 (OMIM:311300); otopalatodigital syndrome type 2 (OMIM:304120); Otopalatodigital syndrome type 1 (ORPHA:90650, very frequent); 1 more
- GDF5 (growth differentiation factor 5): brachydactyly type A2 (OMIM:112600); Brachydactyly type A1 (ORPHA:93388, very frequent)
- NOG (noggin): multiple synostoses syndrome 1 (OMIM:186500)
- CTBP1 (C-terminal binding protein 1): Wolf-Hirschhorn syndrome (ORPHA:280, frequent); Wolf-Hirschhorn syndrome (OMIM:194190, occasional)
- ABCC9 (ATP binding cassette subfamily C member 9): hypertrichotic osteochondrodysplasia Cantu type (OMIM:239850); Cantú syndrome (ORPHA:1517, frequent)
- ROBO1 (roundabout guidance receptor 1): neurooculorenal syndrome (OMIM:620305, 2/3)
- BMPR1B (bone morphogenetic protein receptor type 1B): brachydactyly type A2 (OMIM:112600); Brachydactyly type A1 (ORPHA:93388, very frequent)
- PIGG (phosphatidylinositol glycan anchor biosynthesis class G (EMM blood group)): Wolf-Hirschhorn syndrome (ORPHA:280, frequent)
- BHLHA9 (basic helix-loop-helix family member a9): Mesoaxial synostotic syndactyly with phalangeal reduction (ORPHA:157801, very frequent)
- WHCR (Wolf-Hirschhorn syndrome): Wolf-Hirschhorn syndrome (OMIM:194190, occasional)
- LETM1 (leucine zipper and EF-hand containing transmembrane protein 1): Wolf-Hirschhorn syndrome (ORPHA:280, frequent); Wolf-Hirschhorn syndrome (OMIM:194190, occasional)
- GPC4 (glypican 4): Keipert syndrome (ORPHA:2662, very frequent)
- CPLX1 (complexin 1): Wolf-Hirschhorn syndrome (ORPHA:280, frequent); Wolf-Hirschhorn syndrome (OMIM:194190, occasional)
- NSD2 (nuclear receptor binding SET domain protein 2): Wolf-Hirschhorn syndrome (ORPHA:280, frequent); Wolf-Hirschhorn syndrome (OMIM:194190, occasional)
- CHSY1 (chondroitin sulfate synthase 1): Temtamy preaxial brachydactyly syndrome (ORPHA:363417, occasional)
- ACVR1 (activin A receptor type 1): fibrodysplasia ossificans progressiva (OMIM:135100); Fibrodysplasia ossificans progressiva (ORPHA:337, very frequent)

Further genes annotated to more specific terms (3):
ERF FIG4 VAC14
